Organism: Homo sapiens
Source: Harmonizome dataset DisGeNET Gene-Disease Associations
Set type: disease
Association: gene-disease associations curated from genetic association studies
Measurement: genetic association by data aggregation from genome-wide association and other genetic association studies

Genes (10):
ACE, AKT1, AQP4, GABPA, HIF1A, NFE2L2, PIK3CA, PIK3CB, PIK3CD, PIK3CG

Gene set: High Altitude Cerebral Edema
Link: https://www.disgenet.org/browser/0/1/0/C0472390
